encephalopathy due to defective mitochondrial and peroxisomal fission 2
Mus musculus, Alliance of Genome Resources disease annotations

A syndrome characterized by delayed psychomotor development, severe hypotonia with inability to walk, microcephaly, and abnormal signals in the basal ganglia that has material basis in homozygous or compound heterozygous mutation in the MFF gene on chromosome 2q36.

Identifier: DOID:0060994
Synonyms: EMPF2; Leigh-like basal ganglia disease-optic atrophy-peripheral neuropathy syndrome; MFF-RELATED CONDITION; MFF-related encephalopathy due to mitochondrial and peroxisomal fission defect
Parent terms: is a autosomal recessive disease; is a Encephalopathy due to Defective Mitochondrial and Peroxisomal Fission
Evidence codes: IEA electronic annotation

Associated genes (1):
- Mff (mitochondrial fission factor): implicated via orthology, IEA based on MFF (Hsa)
